Disease: Cataract
Species: Homo sapiens
Database: Comparative Toxicogenomics Database
Identifier: MESH:D002386

Marker or mechanism genes (25):
- CRYAB (crystallin alpha B): PMID 11577372
- LIM2 (lens intrinsic membrane protein 2): PMID 11917274
- PAX6 (paired box 6): PMID 30221735
- CRYBB1 (crystallin beta B1): PMID 12360425
- CRYGS (crystallin gamma S): PMID 16141006
- ATM (ATM serine/threonine kinase): PMID 16799786
- SLC33A1 (solute carrier family 33 member 1): PMID 22243965
- VIM (vimentin): PMID 19126778
- AKR1B1 (aldo-keto reductase family 1 member B): PMID 21329682, 21376710, 25541468, 28137510
- SLC4A4 (solute carrier family 4 member 4): PMID 18614622
- GJA8 (gap junction protein alpha 8): PMID 9497259
- MIR221 (microRNA 221): PMID 30926320
- TDRD7 (tudor domain containing 7): PMID 21436445
- CRYGD (crystallin gamma D): PMID 30242128, 9927684
- ALDH3A1 (aldehyde dehydrogenase 3 family member A1): PMID 28038895
- MIP (major intrinsic protein of lens fiber): PMID 10802646
- CRYAA (crystallin alpha A): PMID 9467006
- NDRG2 (NDRG family member 2): PMID 22043305
- ATP2B1 (ATPase plasma membrane Ca2+ transporting 1): PMID 15003327
- COL2A1 (collagen type II alpha 1 chain): PMID 8317498
- CRYGC (crystallin gamma C): PMID 10914683, 11773036
- PITX3 (paired like homeodomain 3): PMID 16565358, 9620774
- CRYGF: PMID 12202521
- ERCC6 (ERCC excision repair 6, chromatin remodeling factor): PMID 18628313
- GALK1 (galactokinase 1): PMID 7670469
